Set: Abnormal Hair Cell Mechanoelectric Transduction MP:0004431
Species: Mus musculus
Database: Enrichr library MGI Mammalian Phenotype Level 4 2024
Set type: genes associated with a phenotype
Resource: http://www.informatics.jax.org/

Genes (12):
- Adgrv1 (adhesion G protein-coupled receptor V1)
- Atp2b2 (ATPase, Ca++ transporting, plasma membrane 2)
- Baiap2l2 (BAI1-associated protein 2-like 2)
- Cdh23 (cadherin related 23 (otocadherin))
- Cib2 (calcium and integrin binding family member 2)
- Pcdh15 (protocadherin 15)
- Pls1 (plastin 1 (I-isoform))
- Ptprq (protein tyrosine phosphatase receptor type Q)
- Tecta (tectorin alpha)
- Tmc1 (transmembrane channel-like gene family 1)
- Ush1c (USH1 protein network component harmonin)
- Ush1g (USH1 protein network component sans)
